CBFB (human)
Homo sapiens, Enrichr library TRANSFAC and JASPAR PWMs

Set type: genes with a predicted binding motif of a transcription factor near the promoter
Resource: http://jaspar.genereg.net/html/DOWNLOAD/

Genes (774):
C20orf173 CREM HIGD2A ARSA S100A7A UPK3B CABCOCO1 DONSON UPP2 PDE4DIP WWTR1 TRAPPC13 IGIP CCDC40 BMAL1 WDR35 EMSY MLLT6 USO1 DDIAS COX5A ESYT2 GSTA3 SCFD1 PRDM13
TMED5 DDAH1 POP7 HLA-DQB1 RSPO2 ARMCX1 S100B SP3 ADTRP THEM4 MMAB XBP1 WBP11 CFAP95 MDC1 DSP MAP3K20 CPNE8 CTDSP1 ZFP90 PTPRA HOXB5 CCNA1 DMBT1 CCDC122
RPLP1 GDF7 OSM ATP10D RGPD4 RBM47 APC GFER ZNF683 FSCN2 ZNF439 SMYD1 CDT1 SAMM50 C8orf76 GABRA1 CAMK2D CYB561A3 TRIM7 CD53 NDUFS4 EPHA4 SLC22A9 ARL5A ENOX1
NECTIN4 KIAA1143 CEP78 DNM1L DCP1B FN1 S100A8 IAPP ASB10 MTF2 RAP1A BRAP CCNL1 TRAF5 TPD52L1 IL2RA TICAM1 MRPS14 DYNC2H1 ABHD2 RFPL2 NR2E3 CALCB ISG15 LOC100329135
CIDEA FTSJ1 CTAGE1 CEACAM4 KLK15 TDRD5 MRTFA SCYL2 PPOX CDRT4 GLIPR1 LARGE2 MFAP5 LIN7A LILRB5 EGF RETREG3 PDHX CALD1 GPAT2 AP4B1 IRF1 OSCAR CXXC4 RAB28
GPR180 ADAMTS5 MAP4K5 JAZF1 HBD CSF2 COPB1 NAGPA SLC25A12 ELFN2 NEFH PUM2 RILP SEPTIN5 ZFP2 PPP1CC LGALS4 TRAK1 GGCT TP53INP1 SLC34A1 TSTD1 LAMB4 TASOR LANCL3
MAB21L1 STX12 GALR1 FIGNL2 SNRNP35 PRRC1 SKI SLC39A13 CNTN2 SIRAL1 IL1RAP SYNJ2 GOLGA6L10 TXNRD3 B3GAT3 VRK3 HOXA9 FLNA ZNF79 GSE1 ALKAL1 PDE7A MTOR ZFHX3 PRCP
PCK1 GDI1 PRPF19 ATPSCKMT ASPN KIAA1755 CHURC1-FNTB COPG1 ALDOB AP4S1 TRIM68 DYNC2LI1 WNT7A TMEM174 MTERF2 WRAP53 HLA-DOB COX7A1 C6orf118 ZC3H7B HNRNPR CTSZ MRGPRX2 COX6A2 SURF1
OPRK1 KNL1 WASF1 TFEB ISY1-RAB43 EPHA1 STAT3 RUSC2 AADAT TMEM178A GOLGA3 BNIP3L GTF2A2 TIMM44 SLC24A5 HINT1 SSX1 ATP2B4 PEX2 GSTO2 GCNT1 DDHD1 CBX6 MYL10 RAX
PTP4A3 GNG12 LRRC52 CERS1 HSD17B4 TREH GNE ZNF24 HOXD8 ALDOC FCRL6 LCE1D SLC35E4 EXOC6 CEP104 IL25 CHORDC1 HNRNPH3 TSPAN6 TMEM51 MUC7 IRF9 PHF20L1 CD248 DLG2
CHODL KIN ZNF529 TJAP1 BRD2 SLC25A1 UBE2D3 RNF169 ZNF571 AGBL3 CEP57L1 MRPS7 CNR1 RBM8A MAPK4 GIMAP2 PHLDA3 CYP1A1 SLPI DVL3 TM7SF2 RLF PTHLH OR5B12 NAPA
CES3 LCE2B PKHD1L1 TMEM217 NBAS PTDSS2 ASCL3 STUM DNAI2 TRIM34 EIF2AK2 SOWAHC ST3GAL1 AQP4 HTR3A CTDSPL IL3 TRIM21 FAM86B1 NELFA SEC14L1 PDK4 SYTL3 PEX19 GPHA2
PPP1R14A TP53BP1 KANSL1L TBX19 ZNF484 SLX9 NKX3-2 TMEM14B UNC13B NTAN1 CLDND1 NTRK2 GPR39 SLC25A4 ZNF737 NAP1L2 SARS1 AMY2B FLVCR1 CALCA CBX5 GLIS3 TKFC MRPL54 DPP10
ANKRD9 ITGA5 SEC31A MYC CTR9 BSND CDKAL1 AMDHD2 BET1L RAB37 PTGER3 ZDHHC7 IRX6 TFB1M ZNF658 PDLIM2 LOC100129636 ZMYND10 ZNF253 PUDP URB2 MPP7 ANKRD54 PCDHGA2 CD163L1
ZNF318 RAI14 ZIK1 CREG2 TMEM14C SPATA32 DRC8 MT1A ZC3H14 YAE1 TMEM128 WDR86 TRPM1 NRARP CHD5 TIMM29 CTCFL ASPH DNAH7 SPPL2B ZDHHC24 SMARCA5 RNF139 CAPN8 SCRT2
SIRT5 POLR2M CDHR3 RTKN PSCA MID1 RASL10A SLC52A3 ZNF84 CCDC191 CPM NLK ESRRG RPS14 SCD CCDC106 ARHGAP6 EFTUD2 IBSP TMCC1 NRCAM CKLF-CMTM1 ZNF687 FHIT FAM107A
PXDC1 RPL19 MNAT1 NXF5 ZNF230 SLC22A4 ZIC5 QTRT2 ADAMTS7 NDOR1 RNF2 SENP7 BST1 LBX1 PGC SCD5 PROZ RRAS2 TTC23L LRRC4 VOPP1 WHAMM NUS1 SRF VANGL1
RAET1G C1orf115 CETP NHLRC3 DNAAF4 CFAP263 FCHO2 TMEM176A DUSP23 MINDY1 MUSTN1 NOL12 CYP11A1 MRPS26 IL13RA1 NOD2 NACA PITPNM3 APOO TRANK1 CP CKLF ABHD4 SERPINB7 SCYL3
OR52N5 ELAVL2 SWT1 RPL36 ELOA2 CNRIP1 NTAQ1 XPA TSNAX ATN1 SSBP2 NCOA7 CCN1 DHX38 EXOG GLRX2 PKP1 SYNE2 TRPV5 SERPINB11 PRPF31 DCXR CD320 AGTPBP1 IK
PFN3 CDK5RAP1 OCIAD1 BIRC8 EML4 C11orf21 DPPA4 AK1 KCNG3 ZNF148 PDE4B ALDH1L1 TRIM44 ZC4H2 CD58 RCAN3 STATH DUS2 ABCA7 PLPPR4 JSRP1 USF3 RHEBL1 DCT MTNR1B
COQ8A TOPORS PLAT RHBDD2 C6orf52 AHSA2P CHURC1 PTGDR LAGE3 OSBPL8 IL36R ZSCAN30 ENDOU ARHGEF16 HEBP1 ELF2 GRB14 ZNF668 TCEAL6 ARL8A LINC02908 CADM2 COA7 EIF4G2 ZNF599
THOC1 YTHDC2 IQSEC1 TMEM184A RTL9 TRPM8 GNGT1 PPP1R1B NR1D2 PDE1B CST5 SLC17A4 CHST15 PPP3R1 SLC24A2 RPS24 ALDH6A1 ZNF239 SLC7A6 ZBTB33 RAF1 ADH1C CFAP61 POMGNT2 SRC
PLAU CRX MRPL20 PRNP BCOR CAMKV PDCD1LG2 TMA7 SPCS2 GRAMD1A PARK7 ZNF134 ACAP1 DLGAP1 SLAIN1 ASB11 FGD2 NRG1 HNRNPU AVP PTK2 VDAC2 CRMP1 FAM86C1P NSD2
EPHA8 RBIS ZNF165 NDUFA3 NFE2 ANKRD7 ZNF532 GART CYTH2 B3GALT5 IGFBP7 ZNF827 PCDHB7 ZCCHC7 GDF1 ALKBH2 SLC44A1 BICDL1 RP9 HTR5A GPR45 PPA1 WNT16 MAP3K7CL TAFA5
PROSER1 NABP2 DYRK1B FIGLA TRABD ZNF608 RIT2 CSTF2 PDE1C PFN4 CDK5RAP2 MANEAL LGALS9 PRR5 TMEM108 SERPINC1 CARD14 DDX4 UFSP1 EDEM3 TK2 CREB3 RBPMS PRCC COX10
KMT5A TNPO2 C8orf82 PON1 PSMB7 C6orf163 LRRC45 DNAJA4 CACNB1 PNLIPRP2 PAGE2 EMILIN2 MSH3 SYPL1 GAS6 HNRNPK NUP188 AIM2 AMBRA1 HEY2 VPS13A SLC23A2 ELOC LHFPL1 CHD6
IGFL1 SNX5 MATN2 ZNF155 TOM1L1 CD36 SNX7 PDPK1 HIRA RIMS2 C2CD4C PRKAG2 OR3A2 DNAJC5 ANP32A C19orf12 ZNF486 CDC50A MRTFB BNC1 FYTTD1 MCMDC2 TEDC2 DIXDC1 SRY
PSTK LOC646851 MYL1 CD46 DDX3Y NUDCD1 DSE S100Z RPL18A CLDN2 NT5C3A KPNA4 AMBN GRIA2 NUDC STON1-GTF2A1L THBS3 KIF21B SBNO2 FBXL6 PAGE2B ZNF276 NEURL4 RNF167 MKX
STON1 PRDM6 ISY1 MYO18B NMT1 CXCL14 NHS POFUT4 SERPINA11 TOMM7 PRLR PCDHGA8 CYBB GNB5 GPR137 GGT7 MATCAP2 GRIPAP1 HASPIN GDF15 RAB2B ITPR1 CLMN PDC EPB41L1
TPH2 PAFAH1B1 CILK1 ISLR ATG101 CTDP1 TMOD1 MPND PPP1R12A CCNQ CORO1C RAD18 IL18BP GNPTG C16orf54 EXOSC5 KLHL13 KCNMB3 DAW1 EML5 MICALL1 UBE2W IREB2 JCAD SLBP
RSPO4 P2RX5 TRABD2A ELL3 RNF41 GPBP1 REG3G EPPK1 DNMT1 NOL8 ARPC1B NSUN3 ZFP82 NRP1 MORN3 ZNF273 ZFP36L2 POLDIP3 TRAM2 CACNG7 ARHGAP18 ACSM5 MROH2B DLG4
